PMC7300082-41598 2020 66556 MOESM11 ESM.xlsx-Supplementary Table 10-KLF6 KLF6
Homo sapiens, Enrichr library Rummagene transcription factors

Study: PMC7300082
Set type: gene sets mined from supplementary tables of open-access papers
Resource: https://rummagene.com/

Genes (60):
ABCC8, ADRA2C, AGXT, AKT1S1, ALDH8A1, ATP5F1A, ATRN, BIK, CANX, CASP1, CLTC, CSH1, CSH2, CSHL1, CSN1S1, CTSO, CXCL10, CYB5A, CYLC1, DDIT4, DNAJB9, FABP1, GABRA3, GH1, GH2,
GHRL, IDH1, IKZF2, IL1B, IL6, INSIG1, JUNB, KCNJ8, KDM4B, KIF2C, KRTAP29-1, LUM, MAML1, MCM4, MKI67, MYH8, NECTIN3, OAZ3, OLFM1, P4HA2, PCDHB1, PDLIM1, PFKFB1, PMVK, POLR2I,
PPP1R15A, RHAG, SCP2, TLE3, TNFSF10, TUBA4A, UBE2N, UBE2NL, WDR43, WNT5A
